MYLK-AS2
Homo sapiens, Enrichr library lncHUB lncRNA Co-Expression

Set type: genes whose expression correlates most with the named gene across public RNA-seq samples
Resource: https://amp.pharm.mssm.edu/lnchub/

Genes (100):
- PTPRG (protein tyrosine phosphatase receptor type G)
- ITGA1 (integrin subunit alpha 1)
- RGCC (regulator of cell cycle)
- MYCT1 (MYC target 1)
- GARRE1 (granule associated Rac and RHOG effector 1)
- TIMP3 (TIMP metallopeptidase inhibitor 3)
- GPR4 (G protein-coupled receptor 4)
- FBXL5 (F-box and leucine rich repeat protein 5)
- BMPR2 (bone morphogenetic protein receptor type 2)
- ESAM (endothelial cell adhesion molecule)
- LDB2 (LIM domain binding 2)
- GIMAP8 (GTPase, IMAP family member 8)
- CRIM1 (cysteine rich transmembrane BMP regulator 1)
- TACC1 (transforming acidic coiled-coil containing protein 1)
- SYT15 (synaptotagmin 15)
- EPAS1 (endothelial PAS domain protein 1)
- GJA5 (gap junction protein alpha 5)
- FLT1 (fms related receptor tyrosine kinase 1)
- CDH5 (cadherin 5)
- NCKAP5 (NCK associated protein 5)
- DIPK2B (divergent protein kinase domain 2B)
- ETS1 (ETS proto-oncogene 1, transcription factor)
- NOTCH4 (notch receptor 4)
- BCL6B (BCL6B transcription repressor)
- APOLD1 (apolipoprotein L domain containing 1)
- VWF (von Willebrand factor)
- EMCN (endomucin)
- NRP1 (neuropilin 1)
- ADPRH (ADP-ribosylarginine hydrolase)
- ZNF366 (zinc finger protein 366)
- ENG (endoglin)
- CYYR1 (cysteine and tyrosine rich 1)
- TNS1 (tensin 1)
- SHROOM4 (shroom family member 4)
- FLT4 (fms related receptor tyrosine kinase 4)
- CALCRL (calcitonin receptor like receptor)
- MYO9A (myosin IXA)
- SCARF1 (scavenger receptor class F member 1)
- FCN3 (ficolin 3)
- AFAP1L1 (actin filament associated protein 1 like 1)
- SNRK (SNF related kinase)
- KDR (kinase insert domain receptor)
- JAK1 (Janus kinase 1)
- ARHGEF15 (Rho guanine nucleotide exchange factor 15)
- PLVAP (plasmalemma vesicle associated protein)
- AGER (advanced glycosylation end-product specific receptor)
- EXOC3L2 (exocyst complex component 3 like 2)
- UTRN (utrophin)
- ADGRF5 (adhesion G protein-coupled receptor F5)
- LRRC32 (leucine rich repeat containing 32)
- CAVIN2 (caveolae associated protein 2)
- PECAM1 (platelet and endothelial cell adhesion molecule 1)
- SYNE1 (spectrin repeat containing nuclear envelope protein 1)
- CCM2L (CCM2 like scaffold protein)
- SEC14L1 (SEC14 like lipid binding 1)
- FGD5 (FYVE, RhoGEF and PH domain containing 5)
- WDFY3 (WD repeat and FYVE domain containing 3)
- NEDD9 (neural precursor cell expressed, developmentally down-regulated 9)
- TGFBR2 (transforming growth factor beta receptor 2)
- GIMAP6 (GTPase, IMAP family member 6)
- DLC1 (DLC1 Rho GTPase activating protein)
- S1PR1 (sphingosine-1-phosphate receptor 1)
- FZD4 (frizzled class receptor 4)
- TIE1 (tyrosine kinase with immunoglobulin like and EGF like domains 1)
- RAPGEF2 (Rap guanine nucleotide exchange factor 2)
- SFTPC (surfactant protein C)
- SPTBN1 (spectrin beta, non-erythrocytic 1)
- LIMCH1 (LIM and calponin homology domains 1)
- RGL1 (ral guanine nucleotide dissociation stimulator like 1)
- DYSF (dysferlin)
- ECSCR (endothelial cell surface expressed chemotaxis and apoptosis regulator)
- GIMAP7 (GTPase, IMAP family member 7)
- PALM2AKAP2 (PALM2 and AKAP2 fusion)
- CLEC14A (C-type lectin domain containing 14A)
- SH2D3C (SH2 domain containing 3C)
- NR3C1 (nuclear receptor subfamily 3 group C member 1)
- PEAK1 (pseudopodium enriched atypical kinase 1)
- JCAD (junctional cadherin 5 associated)
- TEK (TEK receptor tyrosine kinase)
- PCDH12 (protocadherin 12)
- GIMAP5 (GTPase, IMAP family member 5)
- MMRN2 (multimerin 2)
- HECW2 (HECT, C2 and WW domain containing E3 ubiquitin protein ligase 2)
- CD93 (CD93 molecule)
- SLCO2A1 (solute carrier organic anion transporter family member 2A1)
- HEG1 (heart development protein with EGF like domains 1)
- MEF2A (myocyte enhancer factor 2A)
- ARHGAP31 (Rho GTPase activating protein 31)
- STARD8 (StAR related lipid transfer domain containing 8)
- WWC2 (WW and C2 domain containing 2)
- FHL5 (four and a half LIM domains 5)
- TNS3 (tensin 3)
- GIMAP4 (GTPase, IMAP family member 4)
- ADGRL4 (adhesion G protein-coupled receptor L4)
- ARHGEF12 (Rho guanine nucleotide exchange factor 12)
- ROBO4 (roundabout guidance receptor 4)
- PEAR1 (platelet endothelial aggregation receptor 1)
- KLF9 (KLF transcription factor 9)
- DOCK4 (dedicator of cytokinesis 4)
- GIMAP1 (GTPase, IMAP family member 1)
